Gene list: ENS glia in Pancreas
Species: Homo sapiens
Database: Enrichr library Descartes Cell Types and Tissue 2021
Set type: marker genes of a cell type
Resource: https://descartes.brotmanbaty.org/bbi/human-gene-expression-during-development/

Genes (87):
SNORA79 DCT C10orf67 PRNP TBX22 GPR17 PRIMA1 SOX2-OT CRYM PAPPA-AS1 TFAP2A GPR12 SLC10A1 SOX2 ERBB3 PTPRZ1 PCDH20 GFRA1 PCDHGB4 ST3GAL6-AS1 RAD21-AS1 BTF3P10 TSPAN11 RBMS3-AS3 WNT16
MPZ GPR83 CMTM5 SCN10A MMD2 COL28A1 GRIK3 PLIN1 HS3ST4 LGI4 COL25A1 POLR3G MIA COL20A1 MEGF10 SNORD113 ALDH3A1 BCAN ASH1L-IT1 PAQR6 PLP1 NKAIN3 S100A2 SYNPR RPL5P8
TAC1 CDH19 RPL13AP2 AQP6 ASPA ADAM23 CNP B3GALT2 AZGP1 SLC16A4 ST8SIA5 NKAIN2 HCRTR1 DLGAP1-AS2 GJC3 SHC4 FAM181B NLGN3 LINC00648 S100B PMP2 ZMYM4-AS1 OR4N2 DLEU7-AS1 INSC
OLFML2A ARHGEF26 LINC00595 MDGA2 FOXD3 RASGEF1C DEPDC7 SOX10 SDK2 GINS3 RPL5P24 MYOT
